Organism: Homo sapiens
Source: miRecords validated targets

Validated targets (4):
- BCL2L11 (BCL2 like 11): PMID 20299512
- CCN2 (cellular communication network factor 2): PMID 20305691
- ESR1 (estrogen receptor 1): PMID 20080637
- THBS1 (thrombospondin 1): PMID 20299512

microRNA: hsa-miR-18a
